pyruvate dehydrogenase E2 deficiency pathway
Homo sapiens, Rat Genome Database Pathway Ontology annotations

Identifier: PW:0001754
Parent terms: is a pyruvate decarboxylase deficiency pathway
Evidence codes: EXP inferred from experiment

Genes annotated directly: EXP from SMPDB (21):
ACO2, CS, DLAT, DLD, DLST, FH, IDH3A, IDH3B, IDH3G, MDH2, MPC1, OGDH, PC, PDHA1, PDHB, SDHA, SDHB, SDHC, SDHD, SUCLG1, SUCLG2
